# Mean corpuscular volume

Organism: Homo sapiens
Source: Harmonizome dataset GWAS Catalog SNP-Phenotype Associations
Set type: phenotype
Association: gene-phenotype associations by manual GWAS curation
Measurement: genetic association by data aggregation from genome-wide association and other genetic association studies

A mean corpuscular volume is the result of calculation of the mean volume of erythrocytes in a blood sample. (Experimental Factor Ontology, EFO_0004526)

Genes (17):
HFE NPRL3 TMPRSS6 CCND3 RCL1 LUC7L CIMAP1B TFRC FAM234A MARCHF8 MPP1 CCDC162P TIMM23 UBE2L3 XPO7 THRB H1-6

Link: https://www.ebi.ac.uk/gwas/search?query=Mean corpuscular volume
